Organism: Candida parapsilosis CDC317
Source: Gene Ontology annotations
Aspect: biological process
Evidence codes: IEA electronic annotation

Genes annotated directly: acts upstream of or within, IEA (32):
- BUR2 (Bur2p)
- CPAR2_106810 (TFIIH complex kinase subunit)
- CPAR2_107170 (uncharacterized protein)
- CPAR2_400830 (putative ubiquitin-protein ligase)
- CPAR2_404820 (mediator complex subunit)
- CPAR2_804580 (uncharacterized protein)
- GAT1 (Gat1p)
- GCN5 (histone acetyltransferase)
- GLN3 (nitrogen-responsive transcriptional regulator)
- GZF3 (Gzf3p)
- MED10 (mediator complex subunit)
- MED11 (Med11p)
- MED14 (Med14p)
- MED15 (Med15p)
- MED17 (Med17p)
- MED18 (Med18p)
- MED19 (Med19p)
- MED20 (Med20p)
- MED22 (Med22p)
- MED4 (Med4p)
- MED7 (mediator complex subunit)
- MED8 (Med8p)
- MED9 (Med9p)
- NGG1 (histone acetyltransferase)
- SFU1 (Sfu1p)
- SNF2 (SWI/SNF catalytic subunit)
- SPT5
- SRB8 (Srb8p)
- SRB9 (Srb9p)
- SSN8 (cyclin-dependent protein serine/threonine kinase regulator)
- SWI1 (Swi1p)
- SWI4 (SBF complex DNA-binding subunit)

Further genes annotated to more specific terms (29):
- CAP1
- CPAR2_212030
- HRK1 (putative serine/threonine protein kinase)
- IFH1 (Ifh1p)
- CPAR2_405120 (cyclin-dependent serine/threonine protein kinase)
- ESS1 (peptidylprolyl isomerase)
- SKN7
- CGA1
- TFG1
- CKB2 (casein kinase 2 regulatory subunit)
- HST3 (NAD-dependent histone deacetylase)
- CPAR2_601900 (uncharacterized protein)
- SHA3 (putative serine/threonine protein kinase)
- CPAR2_404840 (peroxiredoxin)
- TRA1 (histone acetyltransferase)
- SSN3 (cyclin-dependent serine/threonine protein kinase)
- CPAR2_800270 (uncharacterized protein)
- SNF1 (AMP-activated serine/threonine-protein kinase catalytic subunit)
- FHL1 (Fhl1p)
- CPAR2_402830
- TPK2 (cAMP-dependent protein kinase catalytic subunit)
- CPAR2_404980 (uncharacterized protein)
- CPAR2_207040 (TFIIH complex serine/threonine-protein kinase subunit)
- CKA1 (casein kinase 2 catalytic subunit)
- HAP31 (Hap31p)
- CDC5 (polo kinase)
- GPA2 (guanine nucleotide-binding protein subunit alpha)
- CYR1 (adenylate cyclase)
- CMK2 (calmodulin-dependent protein kinase)

GO term: regulation of transcription by RNA polymerase II
Any process that modulates the frequency, rate or extent of transcription mediated by RNA polymerase II.
Identifier: GO:0006357
Synonyms: regulation of transcription from Pol II promoter; regulation of transcription from RNA polymerase II promoter
Parent terms: is a regulation of DNA-templated transcription
Regulates: regulates transcription by RNA polymerase II
Child terms with annotated genes: negative regulation of transcription by RNA polymerase II (13); carbon catabolite regulation of transcription from RNA polymerase II promoter (1); positive regulation of transcription by RNA polymerase II (17); regulation of transcription initiation by RNA polymerase II (3); regulation of ribosomal protein gene transcription by RNA polymerase II (2)
